# LPA

Organism: Homo sapiens
Source: Probes & Drugs

Targets (10):
- LPAR2 (lysophosphatidic acid receptor 2): agonist; biochemical pActivity 7.44; cellular pActivity 8.52
- LPAR6 (lysophosphatidic acid receptor 6): agonist, partial agonist; biochemical pActivity 6.0
- LPAR4 (lysophosphatidic acid receptor 4): agonist; biochemical pActivity 7.35; cellular pActivity 6.24
- GPR87 (G protein-coupled receptor 87): agonist; biochemical pActivity 7.44
- LPAR3 (lysophosphatidic acid receptor 3): agonist; biochemical pActivity 6.69; cellular pActivity 6.54
- CES2 (carboxylesterase 2): biochemical pActivity 5.8
- ENPP2 (ectonucleotide pyrophosphatase/phosphodiesterase 2): biochemical pActivity 7.7
- LPAR1 (lysophosphatidic acid receptor 1): agonist; biochemical pActivity 8.1; cellular pActivity 7.1
- P2RY10 (P2Y receptor family member 10): agonist; biochemical pActivity 6.9
- LPAR5 (lysophosphatidic acid receptor 5): agonist; biochemical pActivity 7.9; cellular pActivity 6.85
